maintenance of meiotic sister chromatid cohesion
Homo sapiens, Gene Ontology annotations

The process in which the association between sister chromatids of a replicated chromosome is maintained as chromosomes condense, attach to the spindle in a bipolar orientation, and congress to the metaphase plate during a meiotic cell cycle.

Identifier: GO:0034090
Parent terms: is a maintenance of sister chromatid cohesion; part of meiotic sister chromatid cohesion
Aspect: biological process
Evidence codes: NAS non-traceable author statement

Genes annotated directly (2):
- ESPL1 (extra spindle pole bodies like 1, separase): involved in, NAS PMID:34290405
- PTTG1 (PTTG1 regulator of sister chromatid separation, securin): involved in, NAS PMID:34290405

Complexes and other annotated entities (1):
- Separase-Securin complex: involved in, NAS PMID:34290405
